Organism: Aspergillus nidulans FGSC A4
Source: Gene Ontology annotations
Aspect: molecular function
Evidence codes: IBA biological aspect of ancestor; IEA electronic annotation

Genes annotated directly (4):
- ANIA_04039 (rhodanese-like domain-containing protein): enables, IBA
- ANIA_06040 (phosphatase YCH1): enables, IEA
- ANIA_10395: enables, IEA
- uba4: enables, IBA

GO term: thiosulfate-cyanide sulfurtransferase activity
Catalysis of the reaction: thiosulfate + hydrogen cyanide = thiocyanate + sulfite + 2 H+.
Identifier: GO:0004792
Parent terms: is a sulfurtransferase activity
